Relations of Homo sapiens MAT2A in MSigDB transcription factor motif sets, through Pathway Commons

MAT2A has its expression controlled by E2F1; E2F4; FOXO4; GTF3A; HSF1; HSF2; LEF1; MAX; MEF2A; MYC; NF1; ONECUT1; RB1; SP1 [PMID 11115410, 11427482, 17587615]; TBP; TFDP1; YY1; ZBTB14.